Disease: dilated cardiomyopathy 1NN
Species: Drosophila melanogaster
Database: Alliance of Genome Resources disease annotations
Description: A dilated cardiomyopathy that has material basis in mutation in the RAF1 gene on chromosome 3p25.
Identifier: DOID:0110432
Synonyms: CMD1NN
Parent terms: is a autosomal dominant disease; is a dilated cardiomyopathy
Evidence codes: IEA electronic annotation

Associated genes (1):
- Raf (Raf oncogene): implicated via orthology, IEA based on RAF1 (Hsa)
